microRNA set: mRNA transcription by RNA polymerase II (GO:0042789)
Species: Mus musculus
Database: miEAA, GO Annotations indirect mature

microRNAs (128):
mmu-miR-129-5p, mmu-miR-3085-3p, mmu-miR-7b-5p, mmu-miR-7a-5p, mmu-miR-106a-5p, mmu-miR-301b-3p, mmu-miR-124-3p, mmu-miR-1187, mmu-miR-297c-5p, mmu-miR-125b-5p, mmu-miR-329-3p, mmu-miR-186-5p, mmu-miR-669n, mmu-miR-758-3p, mmu-miR-466m-3p, mmu-miR-27b-3p, mmu-miR-3087-3p, mmu-miR-3064-5p, mmu-miR-3068-5p, mmu-miR-3097-3p, mmu-miR-125a-5p, mmu-miR-466e-5p, mmu-miR-1199-5p, mmu-miR-1195, mmu-miR-323-3p,
mmu-miR-451a, mmu-miR-653-5p, mmu-miR-3071-5p, mmu-miR-466h-3p, mmu-miR-665-3p, mmu-miR-376b-3p, mmu-miR-20a-5p, mmu-miR-297a-5p, mmu-miR-703, mmu-miR-380-3p, mmu-miR-10a-3p, mmu-miR-1896, mmu-miR-17-5p, mmu-miR-362-3p, mmu-miR-377-3p, mmu-miR-5135, mmu-miR-675-3p, mmu-miR-5119, mmu-miR-19b-3p, mmu-miR-26a-5p, mmu-miR-5101, mmu-miR-466p-5p, mmu-miR-741-3p, mmu-miR-1971, mmu-miR-465c-5p,
mmu-miR-9-5p, mmu-miR-3102-3p, mmu-miR-511-3p, mmu-miR-539-5p, mmu-miR-3089-5p, mmu-miR-93-5p, mmu-miR-673-3p, mmu-miR-155-5p, mmu-miR-467f, mmu-miR-669m-5p, mmu-miR-185-5p, mmu-miR-466q, mmu-miR-362-5p, mmu-miR-466k, mmu-miR-5120, mmu-miR-148a-3p, mmu-miR-27a-5p, mmu-miR-344b-3p, mmu-miR-465a-5p, mmu-miR-24-3p, mmu-miR-145a-5p, mmu-miR-190a-5p, mmu-miR-3108-5p, mmu-miR-466o-3p, mmu-miR-1b-5p,
mmu-miR-1198-5p, mmu-miR-3083-5p, mmu-miR-466f-3p, mmu-miR-3070-2-3p, mmu-miR-3110-5p, mmu-miR-759, mmu-miR-3066-5p, mmu-miR-181a-5p, mmu-miR-3473b, mmu-miR-1964-5p, mmu-miR-466n-5p, mmu-miR-3093-5p, mmu-miR-3070-3p, mmu-miR-717, mmu-miR-466j, mmu-miR-15a-5p, mmu-miR-3473c, mmu-miR-5125, mmu-miR-465b-5p, mmu-miR-466l-5p, mmu-miR-146a-5p, mmu-miR-882, mmu-miR-5114, mmu-miR-139-5p, mmu-miR-106b-5p,
mmu-miR-5098, mmu-miR-340-5p, mmu-let-7b-5p, mmu-miR-466h-5p, mmu-miR-223-3p, mmu-miR-3473a, mmu-miR-466i-5p, mmu-miR-298-5p, mmu-miR-709, mmu-miR-3474, mmu-miR-34c-5p, mmu-miR-669c-3p, mmu-miR-297b-5p, mmu-miR-134-5p, mmu-miR-3073a-3p, mmu-miR-712-5p, mmu-miR-466a-5p, mmu-miR-1981-5p, mmu-miR-425-5p, mmu-miR-466m-5p, mmu-miR-1892, mmu-miR-3082-5p, mmu-miR-27a-3p, mmu-miR-129-1-3p, mmu-miR-804,
mmu-miR-466d-5p, mmu-miR-129-2-3p, mmu-miR-380-5p
